PMC4196925-pone.0109760.s005.xlsx-Supp Table 1 Genes In Immune mo-IRF7 Mod IRF7
Homo sapiens, Enrichr library Rummagene transcription factors

Study: PMC4196925
Set type: gene sets mined from supplementary tables of open-access papers
Resource: https://rummagene.com/

Genes (88):
- ABTB2 (ankyrin repeat and BTB domain containing 2)
- ACO1 (aconitase 1)
- ACOT9 (acyl-CoA thioesterase 9)
- AGRN (agrin)
- ANKFY1 (ankyrin repeat and FYVE domain containing 1)
- APOL1 (apolipoprotein L1)
- APOL2 (apolipoprotein L2)
- BATF2 (basic leucine zipper ATF-like transcription factor 2)
- CHMP5 (charged multivesicular body protein 5)
- CMPK2 (cytidine/uridine monophosphate kinase 2)
- CMTR1 (cap methyltransferase 1)
- DDX60 (DExD/H-box helicase 60)
- DHX58 (DExH-box helicase 58)
- DRAP1 (DR1 associated protein 1)
- DTX3L (deltex E3 ubiquitin ligase 3L)
- EIF2AK2 (eukaryotic translation initiation factor 2 alpha kinase 2)
- EPSTI1 (epithelial stromal interaction 1)
- EXOC3L1 (exocyst complex component 3 like 1)
- FANCA (FA complementation group A)
- FRMD3 (FERM domain containing 3)
- GALM (galactose mutarotase)
- GBP1 (guanylate binding protein 1)
- GBP2 (guanylate binding protein 2)
- GBP3 (guanylate binding protein 3)
- GTPBP2 (GTP binding protein 2)
- IFI35 (interferon induced protein 35)
- IFI44 (interferon induced protein 44)
- IFI44L (interferon induced protein 44 like)
- IFIH1 (interferon induced with helicase C domain 1)
- IFIT1 (interferon induced protein with tetratricopeptide repeats 1)
- IFIT1B (interferon induced protein with tetratricopeptide repeats 1B)
- IFIT2 (interferon induced protein with tetratricopeptide repeats 2)
- IFIT3 (interferon induced protein with tetratricopeptide repeats 3)
- IL1RN (interleukin 1 receptor antagonist)
- IRF7 (interferon regulatory factor 7)
- ISG15 (ISG15 ubiquitin like modifier)
- ISG20 (interferon stimulated exonuclease gene 20)
- KIAA0319L (KIAA0319 like)
- KPTN (kaptin, actin binding protein)
- LAMP3 (lysosome associated membrane protein 3)
- MNDA (myeloid cell nuclear differentiation antigen)
- MX1 (MX dynamin like GTPase 1)
- MX2 (MX dynamin like GTPase 2)
- NAPA (NSF attachment protein alpha)
- NT5C3A (5'-nucleotidase, cytosolic IIIA)
- NTNG2 (netrin G2)
- NUB1 (negative regulator of ubiquitin like proteins 1)
- OAS1 (2'-5'-oligoadenylate synthetase 1)
- OAS2 (2'-5'-oligoadenylate synthetase 2)
- OAS3 (2'-5'-oligoadenylate synthetase 3)
- OASL (2'-5'-oligoadenylate synthetase like)
- PARP10 (poly(ADP-ribose) polymerase family member 10)
- PARP12 (poly(ADP-ribose) polymerase family member 12)
- PARP14 (poly(ADP-ribose) polymerase family member 14)
- PARP9 (poly(ADP-ribose) polymerase family member 9)
- PHF11 (PHD finger protein 11)
- PLSCR1 (phospholipid scramblase 1)
- PML (PML nuclear body scaffold)
- PNPT1 (polyribonucleotide nucleotidyltransferase 1)
- PYHIN1 (pyrin and HIN domain family member 1)
- RBCK1 (RANBP2-type and C3HC4-type zinc finger containing 1)
- RIGI (RNA sensor RIG-I)
- RNF213 (ring finger protein 213)
- RSAD2 (radical S-adenosyl methionine domain containing 2)
- RTP4 (receptor transporter protein 4)
- SAMD9L (sterile alpha motif domain containing 9 like)
- SERPING1 (serpin family G member 1)
- SHFL (shiftless antiviral inhibitor of ribosomal frameshifting)
- SMTNL1 (smoothelin like 1)
- SPATS2L (spermatogenesis associated serine rich 2 like)
- STAT2 (signal transducer and activator of transcription 2)
- TDRD7 (tudor domain containing 7)
- TMEM123 (transmembrane protein 123)
- TNFSF10 (TNF superfamily member 10)
- TNFSF13B (TNF superfamily member 13b)
- TNK2 (tyrosine kinase non receptor 2)
- TOR1B (torsin family 1 member B)
- TRAFD1 (TRAF-type zinc finger domain containing 1)
- TREX1 (three prime repair exonuclease 1)
- TRIM26 (tripartite motif containing 26)
- UBE2L6 (ubiquitin conjugating enzyme E2 L6)
- USP18 (ubiquitin specific peptidase 18)
- USP25 (ubiquitin specific peptidase 25)
- USP41P (ubiquitin specific peptidase 41, pseudogene)
- XAF1 (XIAP associated factor 1)
- ZBP1 (Z-DNA binding protein 1)
- ZCCHC2 (zinc finger CCHC-type containing 2)
- ZNFX1 (zinc finger NFX1-type containing 1)
